Set: nuclear pore localization (GO:0051664)
Species: Saccharomyces cerevisiae
Database: YeastEnrichr library GO Biological Process 2018
Set type: genes annotated to a Gene Ontology biological process

Genes (10):
POM33, SYH1, NUP133, GLE2, NUP120, NUP145, SEC13, NUP85, NUP84, NUP159
